Set: protein-containing complex organization
Species: Homo sapiens
Database: Harmonizome dataset GO Biological Process Annotations 2023
Description: Any process in which macromolecules aggregate, disaggregate, or are modified, resulting in the formation, disassembly, or alteration of a macromolecular complex. (Gene Ontology, GO_0043933)
Link: http://amigo.geneontology.org/amigo/term/GO_0043933
Set type: biological process
Association: gene-biological process associations from curated gene annotations
Measurement: association by literature curation

Genes (127):
- TAPBP (TAP binding protein)
- NIFK (nucleolar protein interacting with the FHA domain of MKI67)
- JCHAIN (joining chain of multimeric IgA and IgM)
- FANCA (FA complementation group A)
- ANKS4B (ankyrin repeat and sterile alpha motif domain containing 4B)
- AXIN1 (axin 1)
- DET1 (DET1 partner of COP1 E3 ubiquitin ligase)
- NUP133 (nucleoporin 133)
- TP53 (tumor protein p53)
- DMD (dystrophin)
- TCAP (titin-cap)
- MATN1 (matrilin 1)
- GEMIN5 (gem nuclear organelle associated protein 5)
- NHERF2 (NHERF family PDZ scaffold protein 2)
- REPS2 (RALBP1 associated Eps domain containing 2)
- HES5 (hes family bHLH transcription factor 5)
- CAPG (capping actin protein, gelsolin like)
- CD2AP (CD2 associated protein)
- NDUFAF1 (NADH:ubiquinone oxidoreductase complex assembly factor 1)
- CD247 (CD247 molecule)
- DLG4 (discs large MAGUK scaffold protein 4)
- VIL1 (villin 1)
- MDM2 (MDM2 proto-oncogene)
- MAGI1 (membrane associated guanylate kinase, WW and PDZ domain containing 1)
- WASF3 (WASP family member 3)
- PPARGC1A (PPARG coactivator 1 alpha)
- LPXN (leupaxin)
- IL2RB (interleukin 2 receptor subunit beta)
- CAPZA2 (capping actin protein of muscle Z-line subunit alpha 2)
- FGG (fibrinogen gamma chain)
- TUBGCP4 (tubulin gamma complex component 4)
- IKBKG (inhibitor of nuclear factor kappa B kinase regulatory subunit gamma)
- NUP54 (nucleoporin 54)
- NUP98 (nucleoporin 98 and 96 precursor)
- TFAP4 (transcription factor AP-4)
- GPAA1 (glycosylphosphatidylinositol anchor attachment 1)
- SLC7A9 (solute carrier family 7 member 9)
- KPNA3 (karyopherin subunit alpha 3)
- KNTC1 (kinetochore associated 1)
- PDE4DIP (phosphodiesterase 4D interacting protein)
- PEX14 (peroxisomal biogenesis factor 14)
- LAMC1 (laminin subunit gamma 1)
- WDR19 (WD repeat domain 19)
- NCKAP1L (NCK associated protein 1 like)
- FANCC (FA complementation group C)
- WASL (WASP like actin nucleation promoting factor)
- CD74 (CD74 molecule)
- USH1C (USH1 protein network component harmonin)
- CLDN14 (claudin 14)
- TEAD1 (TEA domain transcription factor 1)
- SEH1L (SEH1 like nucleoporin)
- WAS (WASP actin nucleation promoting factor)
- DNAJB14 (DnaJ heat shock protein family (Hsp40) member B14)
- NFE4 (nuclear factor, erythroid 4)
- PPP2R1A (protein phosphatase 2 scaffold subunit Aalpha)
- NDC1 (NDC1 transmembrane nucleoporin)
- PALS2 (protein associated with LIN7 2, MAGUK p55 family member)
- OTX2 (orthodenticle homeobox 2)
- EPRS1 (glutamyl-prolyl-tRNA synthetase 1)
- WIPF1 (WAS/WASL interacting protein family member 1)
- FGB (fibrinogen beta chain)
- CREBBP (CREB binding lysine acetyltransferase)
- NHERF1 (NHERF family PDZ scaffold protein 1)
- SLC2A1 (solute carrier family 2 member 1)
- NAPG (NSF attachment protein gamma)
- NEMF (nuclear export mediator factor)
- LLGL1 (LLGL scribble cell polarity complex component 1)
- CAPZA1 (capping actin protein of muscle Z-line subunit alpha 1)
- MDM4 (MDM4 regulator of p53)
- PARD6B (par-6 family cell polarity regulator beta)
- DARS1 (aspartyl-tRNA synthetase 1)
- PML (PML nuclear body scaffold)
- MITF (melanocyte inducing transcription factor)
- ADD2 (adducin 2)
- ZW10 (zw10 kinetochore protein)
- SHANK1 (SH3 and multiple ankyrin repeat domains 1)
- OCLN (occludin)
- DHX9 (DExH-box helicase 9)
- SOX9 (SRY-box transcription factor 9)
- AP2M1 (adaptor related protein complex 2 subunit mu 1)
- PICALM (phosphatidylinositol binding clathrin assembly protein)
- TSPAN4 (tetraspanin 4)
- HES1 (hes family bHLH transcription factor 1)
- TUBGCP2 (tubulin gamma complex component 2)
- DMTN (dematin actin binding protein)
- TIAM1 (TIAM Rac1 associated GEF 1)
- VAMP3 (vesicle associated membrane protein 3)
- HFE (homeostatic iron regulator)
- CHCHD10 (coiled-coil-helix-coiled-coil-helix domain containing 10)
- KMT2A (lysine methyltransferase 2A)
- MNAT1 (MNAT1 component of CDK activating kinase)
- NUP205 (nucleoporin 205)
- BECN1 (beclin 1)
- SNX9 (sorting nexin 9)
- SLC25A46 (solute carrier family 25 member 46)
- CARD10 (caspase recruitment domain family member 10)
- NUP35 (nucleoporin 35)
- CD3G (CD3 gamma subunit of T-cell receptor complex)
- FGA (fibrinogen alpha chain)
- TPR (translocated promoter region, nuclear basket protein)
- TRAF2 (TNF receptor associated factor 2)
- YAP1 (Yes1 associated transcriptional regulator)
- PPID (peptidylprolyl isomerase D)
- RIMS1 (regulating synaptic membrane exocytosis 1)
- TEAD2 (TEA domain transcription factor 2)
- PARD3 (par-3 family cell polarity regulator)
- CSNK2B (casein kinase 2 beta)
- PTK2B (protein tyrosine kinase 2 beta)
- CAPN3 (calpain 3)
- ELOB (elongin B)
- RANBP9 (RAN binding protein 9)
- HSF1 (heat shock transcription factor 1)
- IL1RAP (interleukin 1 receptor accessory protein)
- CD40 (CD40 molecule)
- VAMP2 (vesicle associated membrane protein 2)
- KIFAP3 (kinesin associated protein 3)
- TRAF1 (TNF receptor associated factor 1)
- PPIH (peptidylprolyl isomerase H)
- DNAJB12 (DnaJ heat shock protein family (Hsp40) member B12)
- WASF1 (WASP family member 1)
- CD3E (CD3 epsilon subunit of T-cell receptor complex)
- IRGM (immunity related GTPase M)
- DNM1L (dynamin 1L)
- APC (APC regulator of Wnt signaling pathway)
- APBA1 (amyloid beta precursor protein binding family A member 1)
- LIN7A (lin-7 cell polarity scaffold A)
- FAS (Fas cell surface death receptor)
